GO term: clathrin-coated pit
Species: Gallus gallus
Database: Gene Ontology annotations
Description: A part of the endomembrane system in the form of an invagination of a membrane upon which a clathrin coat forms, and that can be converted by vesicle budding into a clathrin-coated vesicle. Coated pits form on the plasma membrane, where they are involved in receptor-mediated selective transport of many proteins and other macromolecules across the cell membrane, in the trans-Golgi network, and on some endosomes.
Identifier: GO:0005905
Synonyms: coated pit
Parent terms: is a membrane; part of endomembrane system
Child terms with annotated genes: clathrin coat of coated pit (15)
Aspect: cellular component
Evidence codes: IBA biological aspect of ancestor; IDA direct assay; IEA electronic annotation; ISS sequence or structural similarity

Genes annotated directly (8):
- BMPR2 (bone morphogenetic protein receptor type 2): is active in, IEA
- CCDC32 (coiled-coil domain containing 32): part of, IEA
- CTTN (cortactin): located in, IEA; ISS
- FCHSD2 (FCH and double SH3 domains 2): colocalizes with, IEA | located in, IEA
- GAS7 (growth arrest specific 7): is active in, IBA
- INPP5F (inositol polyphosphate-5-phosphatase F): colocalizes with, IEA
- MYO6 (myosin VI): located in, IDA PMID:11447109; IEA
- SNAP91 (synaptosome associated protein 91): is active in, IBA

Genes annotated directly: located in, IEA (30):
- ACKR3 (atypical chemokine receptor 3)
- A0A8V0YL44
- TNK2 (tyrosine kinase non receptor 2)
- DNM1L (dynamin 1 like)
- REPS1 (RALBP1 associated Eps domain containing 1)
- HSPD1 (heat shock protein family D (Hsp60) member 1)
- HIP1R (huntingtin interacting protein 1 related)
- LOC107051449 (beta-arrestin-1)
- STON1 (stonin 1)
- AP1S2 (adaptor related protein complex 1 sigma 2 subunit)
- RAB35 (RAB35, member RAS oncogene family)
- SH3BP4 (SH3 domain binding protein 4)
- LRP2 (LDL receptor related protein 2)
- DGKD (diacylglycerol kinase delta)
- CLTC (clathrin heavy chain)
- AP1S3 (adaptor related protein complex 1 sigma 3 subunit)
- EPS15 (epidermal growth factor receptor pathway substrate 15)
- CUBN (cubilin)
- APP (amyloid beta precursor protein)
- DNM1 (dynamin 1)
- NECAP1 (NECAP endocytosis associated 1)
- OCRL (OCRL, inositol polyphosphate-5-phosphatase)
- SORT1 (sortilin 1)
- TFRC (transferrin receptor)
- SGIP1 (SH3 domain GRB2 like endophilin interacting protein 1)
- VLDLR (very low density lipoprotein receptor)
- ITSN1 (intersectin 1)
- LOC107050649 (AP-1 complex subunit sigma-1A-like)
- LRP8 (LDL receptor related protein 8)
- CLTCL1 (clathrin, heavy chain-like 1)

Genes annotated directly: is active in, IBA | located in, IEA (5):
A0A8V0YRI6, DAB2, LOC101748987, PICALM, PICALML

Further genes annotated to more specific terms (10):
- AP2B1 (adaptor related protein complex 2 beta 1 subunit)
- TBC1D5 (TBC1 domain family member 5)
- SLC18A3 (solute carrier family 18 member A3)
- EPS15L1 (epidermal growth factor receptor pathway substrate 15 like 1)
- CLTA (clathrin light chain A)
- AP2S1 (adaptor related protein complex 2 sigma 1 subunit)
- CLTB (clathrin light chain B)
- AP2M1 (adaptor related protein complex 2 mu 1 subunit)
- AP2A2 (adaptor related protein complex 2 alpha 2 subunit)
- STON2 (stonin 2)
